# Hs6st1

Organism: Mus musculus
Source: miEAA, NPInter mature

microRNAs (4):
mmu-miR-135a-5p mmu-miR-135b-5p mmu-miR-218-1-3p mmu-miR-671-3p
